Transcription factor: ZIC2 (Zic family zinc finger 2)
Species: Homo sapiens
Database: ChEA3 tissue library, urinary
Content: genes co-expressed with the factor in samples of this tissue

Co-expressed genes (300):
FOXI3, HASPIN, TWNK, ATP1A3, URB2, JPH1, SMIM45, ISL2, NALF2, EPHA8, IGF2BP1, RAB39A, MNX1, ADNP2, JPH3, MAPK8IP2, FOXB1, LHFPL4, INSM1, BEND4, CAMKV, AEN, NLE1, ACTMAP, LRFN1,
EDC3, FOXO3B, RIMS3, ZBTB39, ADD2, RPL4P5, RIMS4, CERS1, ZNF282, MIEF1, GTPBP3, FSCN1P1, PELP1, ORC1, ZNF703, RP11-578F21.10, GPR27, KIF26A, RND2, EN2, GEMIN4, TUBBP1, HRK, ZDHHC22, GNG13,
ENTR1, NPTX1, MSX2P1, SUV39H1, ZNF687, GTF3C4, SLC35F1, SP9, PRRC2A, CTB-33G10.1, HMX1, SOCS7, E2F1, RP11-2C24.5, LRRC47, RPSAP4, CDCA5, NR6A1, BCOR, RP11-627K11.1, ZC3H4, FZD9, RP11-424C20.2, SALL2, PHF13,
ESPL1, EEF1GP5, NPM1P14, SLAIN1, CDC20P1, AC003006.7, GBX2, TCAF1P1, PBX2P1, RPSAP46, GAPDHP2, P2RY11, PFAS, ZNF574, RPS26P28, PPM1E, TUBB8P4, MBD3, BSN, ZNF598, KCNJ11, TAF5L, CHERP, CTD-2571E19.3, FKBP4P6,
YY1, RPL27AP5, ZNF536, DHX33, ARHGAP19, RP11-90H3.1, EIF4A1P7, TAF5, RPS2P6, TLX3, PHB1P11, CTD-2375G15.1, NBPF17P, FEM1AP2, AC002069.5, EIF4E1B, RP11-125H8.1, WDCP, TMEM121B, EEF1A1P2, PLK1, AC093698.1, KIF5A, SLC25A1P3, SETD1A,
AC003002.4, DHX37, H2AC3P, DAXX, NXT1P1, ZBED4, PPRC1, MDC1, XRCC3, RMI2, E2F2, NKX1-2, HMGB2P1, ETF1P1, GDF1, KRT18P17, GPM6B, RP11-12D5.5, TBPL2, RPL7P54, HERC2P10, FNDC8, PHB1P3, AC037459.4, RP11-254A17.1,
ELK2AP, EEF1A1P8, NOC2L, CRYBA4, KCNC1, HCFC1, RP11-561B11.1, RSPH6A, RP11-476M19.1, RP3-347M6.2, RPSAP2, SNCB, CENPH, CBX2, BRSK2, FCGR2A, PPP1CC, BEND3, DNAAF5, TBL3, KIF1A, RCC2P7, AJM1, SCAF1, PRELID3BP6,
ABCB10P3, SDK2, RASL10B, POLR3D, METTL8P1, TICRR, TMEM105, CYP26A1, DHX30, PKNOX2, PROB1, RP11-710M11.1, UNG, NOXO1, GBP1P1, ACTBP8, PKD1P6, RPS2P48, DPF1, ADIPOR1P2, GDAP1L1, LRP3, NF1P5, CCDC166, AP000354.2,
RP3-337H4.6, RFXAP, HIC2, ENTREP3, GJD2, RP11-528A10.1, LINC02693, TCOF1, ZNF398, RBM20, CDT1, MAZ, PDZD4, RNPS1P1, RP11-335F8.2, POLD1, SMG8, RPS7P1, TUBB8P8, BUB1B, FAM131B, ZNF74, CCNJ, LIN28B, RP5-1107A17.2,
UTF1, CHST8, FAM90A14, GSC2, RP11-889L3.1, FRAT2, DIRAS1, ZNF142, KMT2B, PAICS, ESRRAP1, PDCD2L, ZNF589, ZNF689, FOXD3, PRR18, AC009299.5, RP11-454K7.2, CASKIN1, RPL9P18, GJC2, NKX2-4, USP44, AC012354.8, KCNB2,
UCK2, FBL, ARHGDIA, CICP9, MSH6, GTSE1, SEPHS1, RP11-778D9.4, CENPV, RP11-289I10.2, UBE2O, FMR1, KCTD15, RP11-206P5.2, PLAGL2, TIMELESS, RPL6P27, AC103564.6, ADAM11, SETP14, FEZF1, HSP90AA2P, RPL7AP73, DUS3L, NKRF,
BICC1, FASTK, FKRP, SPEN, ZBTB12, STK26, FOXE3, TUBBP10, GUCA1B, ADCY1, RP11-41L14.1, POLR3G, KIF4B, TMEM74, INCENP, HROB, RP11-545M17.3, MASTL, XRCC6P5, PAICSP6, BAK1P2, KBTBD6, SEPTIN3, ZNF212, TRIM71
